Compound: cyclizine
Species: Homo sapiens
Database: DrugCentral

Targets (15):
- ADRA1D (adrenoceptor alpha 1D): pKi 6.224; gpcr
- ADRA2A (adrenoceptor alpha 2A): pKi 6.235; gpcr
- CHRM1 (cholinergic receptor muscarinic 1): pKi 6.788; gpcr
- CHRM2 (cholinergic receptor muscarinic 2): pKi 6.385; gpcr
- CHRM3 (cholinergic receptor muscarinic 3): pKi 6.799; gpcr
- CHRM4 (cholinergic receptor muscarinic 4): pKi 6.924; gpcr
- CHRM5 (cholinergic receptor muscarinic 5): pKi 6.342; gpcr
- CYP2D6 (cytochrome P450 family 2 subfamily D member 6 (gene/pseudogene)): pIC50 5.206; enzyme
- DRD3 (dopamine receptor D3): pKi 5.993; gpcr
- HRH1 (histamine receptor H1): antagonist; mechanism of action; pKi 8.353; gpcr
- HTR2A (5-hydroxytryptamine receptor 2A): pKi 7.194; gpcr
- HTR2B (5-hydroxytryptamine receptor 2B): pKi 6.623; gpcr
- HTR2C (5-hydroxytryptamine receptor 2C): pKi 6.272; gpcr
- MAOB (monoamine oxidase B): enzyme
- SLC6A3 (solute carrier family 6 member 3): pKi 6.218; transporter
